# Zimmermann-Laband syndrome

Organism: Homo sapiens
Source: GenCC gene-disease validity submissions

Genes (3):
- KCNH1 (potassium voltage-gated channel subfamily H member 1): supportive (autosomal recessive, Orphanet) PMID:25915598
- ATP6V1B2 (ATPase H+ transporting V1 subunit B2): supportive (autosomal recessive, Orphanet) PMID:25915598
- KCNN3 (potassium calcium-activated channel subfamily N member 3): supportive (autosomal recessive, Orphanet) PMID:31155282

Identifier: MONDO:0000200
